Organism: Homo sapiens
Source: HGNC gene groups

Histone (24):
- NSD1 (nuclear receptor binding SET domain protein 1)
- EHMT2
- EZH2 (enhancer of zeste 2 polycomb repressive complex 2 subunit)
- KMT5B
- PRDM9 (PR/SET domain 9)
- EZH1 (enhancer of zeste 1 polycomb repressive complex 2 subunit)
- KMT2B
- NSD2 (nuclear receptor binding SET domain protein 2)
- KMT5A
- SUV39H2
- SETD1B
- SETD1A
- ASH1L
- KMT5C
- DOT1L
- SETD2
- NSD3 (nuclear receptor binding SET domain protein 3)
- SETDB2
- EHMT1
- KMT2C
- KMT2A
- SETDB1
- KMT2D
- SUV39H1

Non-histone (21):
- ANTKMT
- ATPSCKMT
- CAMKMT (calmodulin-lysine N-methyltransferase)
- CSKMT
- EEF1AKMT1
- EEF1AKMT2
- EEF1AKMT3
- EEF1AKMT4
- EEF2KMT
- ETFBKMT
- METTL13 (methyltransferase 13, eEF1A N-terminus and K55)
- METTL21A
- METTL21C
- METTL22
- SETD6
- SETD7
- SMYD2 (SET and MYND domain containing 2)
- SMYD3 (SET and MYND domain containing 3)
- SMYD4 (SET and MYND domain containing 4)
- SMYD5 (SMYD family member 5)
- VCPKMT

Putative (24):
KMT2E MECOM PRDM1 PRDM10 PRDM11 PRDM12 PRDM13 PRDM14 PRDM15 PRDM16 PRDM2 PRDM4 PRDM5 PRDM6 PRDM7 PRDM8 SETD4 SETD5 SETD9 SETMAR SMYD1 ZFPM1 ZFPM2 ZNF408

Gene group: Lysine methyltransferases
Identifier: HGNC group 3529
Parent terms: subgroup of Protein methyltransferases
Child terms with annotated genes: Histone lysine methyltransferases (KMT) (24); Non-histone lysine methyltransferases (21); Putative lysine methyltransferases (24)
